Disease: apolipoprotein C-III deficiency
Species: Mus musculus
Database: Alliance of Genome Resources disease annotations
Description: A cholesterol-ester transfer protein deficiency characterized by elevated levels of alpha-lipoprotein in the blood that has material basis in heterozygous mutation in the APOC3 gene on chromosome 11q23.3.
Identifier: DOID:0111370
Synonyms: APOC3-RELATED CONDITION; HALP2; hyperalphalipoproteinemia 2
Parent terms: is a autosomal dominant disease; is a cholesterol-ester transfer protein deficiency
Child terms with annotated genes: primary hypoalphalipoproteinemia 2 (1)
Evidence codes: IEA electronic annotation

Associated genes (1):
- Apoc3 (apolipoprotein C-III): implicated via orthology, IEA based on APOC3 (Hsa)

Further genes annotated to more specific terms (1):
Apoa1
